VAX1 (ventral anterior homeobox 1)
Homo sapiens, DoRothEA, low-confidence levels D and E

Confidence scale: A (highest, curated) to E (lowest, predicted from motifs or co-expression)

Confidence E, positive mode of regulation (406):
ABCC11, ABHD8, ABRA, ABTB3, ACOT1, ACOT2, ACTBL2, ADAM11, ADAM28, ADAMTS16, ADAMTS17, ADGRF5, ADGRL2, ADPGK, AGXT2, ALDH1B1, ANAPC15, ANKRD40, AOAH, AP1B1, APOBEC3B, APOC1, ARAF, ARFGAP2, ARFGEF1,
ARHGAP11B, ARHGAP42, ARHGEF28, ARHGEF3, ARPP21, ARSF, ART1, ASNS, ATG14, ATP6AP2, BACH2, BANK1, BCAS1, BCL2L2, BCL2L2-PABPN1, BICD1, BMAL1, BMP4, BMP5, BMPR1B, BNC2, BRCA1, C12orf42, C16orf78, C16orf96,
C22orf31, C22orf46P, CABS1, CADM2, CALML6, CARMIL1, CBLIF, CCDC120, CCDC85A, CCL8, CCNY, CD9, CDC37L1, CDH10, CDH6, CDIN1, CECR2, CELF2, CENPH, CEP112, CEP126, CEP290, CER1, CFAP53, CHD9,
CKMT1A, CKMT1B, CLCN5, CLDN17, CLEC4D, CMIP, CNGB3, CNOT6L, CNTLN, COXFA4L2, CPEB1, CPNE2, CRYL1, CSDC2, CSN1S1, CTIF, CTNNBL1, CYP2B6, DAAM1, DEAF1, DEPDC5, DIAPH3, DMRTA2, DMRTB1, DNAH6,
DNAJC21, DPH5, DPRX, DSC1, DUSP11, DUSP14, DUSP26, DYM, DYNC1I1, DZANK1, ECM2, EDAR, EGFLAM, EIF2AK4, ELP2, EMSY, ENTPD1, EPG5, ERG, EVL, FAM107B, FAM169A, FBXO7, FGFRL1, FHL2,
FILIP1, FREM2, FTO, GABRB3, GALNT6, GBE1, GC, GCK, GDF3, GJA4, GLIS3, GLYAT, GLYATL1, GLYATL3, GNAS, GNG11, GNG2, GPBP1L1, GPR174, GPR176, GPR83, GUCY2C, HADH, HAPLN1, HERC5,
HESX1, HIF1AN, HLA-DOB, HNF4A, HPX, IFT88, INO80, IPO11, ITGBL1, JMJD1C, KATNIP, KDM5C, KLHL31, KLHL34, KLHL4, KRT25, KRT28, KRT73, KRTAP3-1, LDLRAP1, LHFPL2, LILRA1, LIN28B, LIPI, LMO1,
LMO3, LPAR4, LRRC69, LUC7L, LZTS2, MAP2K7, MAP4K2, MAPDA, MCCC2, MED24, MEP1A, METTL2A, MINPP1, MMP19, MPP2, MRLN, MROH2B, MRPL38, MRPS30, MS4A4A, MTERF3, MTHFD2L, MUCL1, MYBBP1A, MYH7B,
MYO18A, MYT1L, N4BP2L2, NADK, NAT2, NAV2, NCOR1, NDUFV3, NEDD4L, NLRC5, NLRP11, NOL4L, NOP14, NTRK2, NUBP1, NUCB2, NUFIP1, NUMB, OFD1, OR5AR1, OR5H1, OR8H1, OR8H2, OR8H3, OR8K5,
OR9G4, ORC3, OSBPL9, OTX2, PALMD, PAN2, PAPLN, PARK7, PARP6, PATJ, PDHB, PDPR, PHF14, PIK3C2A, PIWIL2, PKNOX1, PLAC9, PMAIP1, PMCH, PMEPA1, POLR1E, POLR2B, POM121C, POU6F1, PPEF1,
PPFIBP2, PPP1R36, PPP6R3, PRAMEF12, PRDM1, PRKAR1A, PRKCH, PRL, PRODH, PTP4A1, PUM2, PUS10, PYROXD1, RAB3B, RAB40B, RAD51AP2, RALGAPB, RBFOX1, RBFOX3, RBM39, RCAN1, RCAN2, RCBTB2, RGPD4, RHOH,
RIC1, RIGI, RMDN2, RNF19A, RNF216, RNF43, RPS6KA3, RTN1, RUFY3, RUNX1, S100PBP, SACS, SCFD1, SCN11A, SDAD1, SEC31A, SERINC2, SERPINB9, SEZ6L2, SFN, SGCG, SHQ1, SKOR2, SLC17A1, SLC17A2,
SLC1A6, SLC20A2, SLC24A1, SLC35A3, SLC35G1, SLC39A6, SLC8A1, SLF1, SLFN12L, SMARCAD1, SMC5, SMIM7, SORBS1, SP7, SPG11, SPMIP8, SPOCD1, SPRYD4, SRM, STARD3NL, STK3, STK38L, STON1, STON1-GTF2A1L, SULT2B1,
SUN5, SYK, SYNE2, TAP2, TAS2R1, TAS2R8, TBC1D16, TBCD, TBCK, TECRL, TENM4, TEX13A, THAP5, THAP7, THRA, THSD7A, TLE6, TMEM184A, TMEM201, TMEM260, TMEM273, TMEM64, TMEM94, TNFRSF9, TNFSF11,
TNPO1, TNS4, TOGARAM2, TOX2, TPCN2, TPH2, TRGC1, TRIM39, TRMT9B, TRPM1, TSC22D1, TTC23L, TUT7, U2AF2, UBAC2, USP18, USP48, USP6NL, USP7, UTP4, VRK2, VWA8, WDR93, WFDC10A, WFDC2,
WLS, XPA, YIPF7, YME1L1, YPEL2, YY2, ZC3H13, ZC3H4, ZC4H2, ZFHX4, ZFP36L1, ZFX, ZMPSTE24, ZNF132, ZNF304, ZNF385D, ZNF410, ZNF479, ZNF488, ZNF540, ZNF567, ZNF571, ZNF599, ZNF619, ZNF638,
ZNF784, ZNF85, ZNF865, ZPLD1, ZSCAN21, ZSCAN4
